# malignant hyperthermia

Organism: Caenorhabditis elegans
Source: Alliance of Genome Resources disease annotations
Evidence codes: IEA electronic annotation; IMP mutant phenotype

A muscle tissue disease that is characterized by a drastic and uncontrolled increase in skeletal muscle oxidative metabolism, which overwhelms the body's capacity to supply oxygen, remove carbon dioxide, and regulate body temperature and that has material basis in heterozygous mutation in the ryanodine receptor gene (RYR1) on chromosome 19q13. Manifestations of malignant hyperthermia (MH) are precipitated by certain volatile anesthetics (i.e., halothane, isoflurane, sevoflurane, desflurane, enflurane), either alone or in conjunction with a depolarizing muscle relaxant (specifically, succinylcholine).

Associated genes (2):
- unc-68 (Ryanodine receptor): implicated, IMP (knu765) PMID:32174957; IMP (le4239) PMID:32174957; IMP (le4285) PMID:32174957; 4 more | implicated via orthology, IEA based on Ryr1 (Mmu); IEA based on RYR1 (Hsa)
- egl-19 (Voltage-dependent L-type calcium channel subunit alpha): implicated via orthology, IEA based on CACNA1S (Hsa)

Further genes annotated to more specific terms (7):
acr-3 lev-11 myo-1 myo-2 myo-3 myo-5 unc-54

Identifier: DOID:8545
Synonyms: anesthesia hyperthermia; anesthesia related hyperthermia; anesthesia related hyperthermias; malignant hyperpyrexia; malignant hyperpyrexia due to anesthesia; malignant hyperpyrexias
Parent terms: is a autosomal dominant disease; is a muscle tissue disease; is a Postoperative Complications; is a Hyperthermia; is a Intraoperative Complications
Child terms with annotated genes: contractures, pterygia, and spondylocarpotarsal fusion syndrome (7); King Denborough syndrome (1)
